# abnormal blood-inner ear barrier function

Organism: Mus musculus (genes given as human orthologs)
Source: Harmonizome dataset MPO Gene-Phenotype Associations
Set type: phenotype
Association: gene-phenotype associations from phenotyping studies of knockout mice
Measurement: association by various assays depending on phenotype

anomaly in the function of the group of barriers and transport systems which regulate the transport of various substances from blood to inner ear tissue and maintain the microhomeostasis and functional integrity of the inner ear; the endothelial cells of the inner ear blood capillaries, linked to each other by tight junctions, represent the main component of the blood-inner ear barrier (Mammalian Phenotype Ontology, MP_0004999)

Genes (2):
- ABCB1 (ATP binding cassette subfamily B member 1)
- GJB6 (gap junction protein beta 6)

Link: http://www.informatics.jax.org/searches/Phat.cgi?id=MP:0004999
